Organism: Homo sapiens
Source: Harmonizome dataset COMPARTMENTS Text-mining Protein Localization Evidence Scores
Set type: cellular component
Association: protein-cellular component associations from automated text-mining of biomedical literature
Measurement: association by text-mining

Genes (35):
OPRD1, OPRK1, RTP4, OPRM1, CYSLTR2, APLNR, RHO, ADRA2A, ADORA2A, CCR5, SSTR5, LTB4R, RGS20, GRM2, DRD2, SSTR4, SSTR1, CALCRL, GRM4, FPR2, SOD1, ADRB2, CASR, PTGIR, ADORA1,
OXTR, TPM3, LYZ, GRM5, GHSR, KNG1, CXCR4, MBTPS1, CNR1, SST

Gene set: g-protein coupled receptor complex
A protein complex that contains G-protein coupled receptors. (Gene Ontology, GO_0097648)
